Gene list: abnormal interleukin-5 secretion
Species: Mus musculus (genes given as human orthologs)
Database: Harmonizome dataset MPO Gene-Phenotype Associations
Description: anomaly in the production or release of a cytokine that promotes differentiation and activation of eosinophils; it also triggers activated B-cells to differentiate into immunoglobulin-secreting cells (Mammalian Phenotype Ontology, MP_0008701)
Link: http://www.informatics.jax.org/searches/Phat.cgi?id=MP:0008701
Set type: phenotype
Association: gene-phenotype associations from phenotyping studies of knockout mice
Measurement: association by various assays depending on phenotype

Genes (41):
- ATF3 (activating transcription factor 3)
- BHLHE41 (basic helix-loop-helix family member e41)
- CCL13 (C-C motif chemokine ligand 13)
- CCR4 (C-C motif chemokine receptor 4)
- CCR6 (C-C motif chemokine receptor 6)
- CCRL2 (C-C motif chemokine receptor like 2)
- CD300LF (CD300 molecule like family member f)
- CISH (cytokine inducible SH2 containing protein)
- CTSE (cathepsin E)
- FLG (filaggrin)
- FPR2 (formyl peptide receptor 2)
- FYN (FYN proto-oncogene, Src family tyrosine kinase)
- GPR34 (G protein-coupled receptor 34)
- GPR84 (G protein-coupled receptor 84)
- HAVCR1 (hepatitis A virus cellular receptor 1)
- HCK (HCK proto-oncogene, Src family tyrosine kinase)
- HRH1 (histamine receptor H1)
- ICOS (inducible T cell costimulator)
- IFNG (interferon gamma)
- IL13 (interleukin 13)
- IL17RA (interleukin 17 receptor A)
- IL17RB (interleukin 17 receptor B)
- IL25 (interleukin 25)
- IL33R (interleukin 33 receptor)
- IL4 (interleukin 4)
- IL4R (interleukin 4 receptor)
- IL5 (interleukin 5)
- MEFV (MEFV innate immunity regulator, pyrin)
- MMP9 (matrix metallopeptidase 9)
- NFATC2 (nuclear factor of activated T cells 2)
- NFATC2IP (nuclear factor of activated T cells 2 interacting protein)
- PRKCQ (protein kinase C theta)
- RAD50 (RAD50 double strand break repair protein)
- RGS16 (regulator of G protein signaling 16)
- RNF128 (ring finger protein 128)
- RSAD2 (radical S-adenosyl methionine domain containing 2)
- STAT6 (signal transducer and activator of transcription 6)
- TNFRSF21 (TNF receptor superfamily member 21)
- TNFSF11 (TNF superfamily member 11)
- TNFSF13 (TNF superfamily member 13)
- TSLP (thymic stromal lymphopoietin)
